PLAAT3 (Homo sapiens): relations recorded in curated interaction databases

PLAAT3 interacts with HRAS (BioGRID) [PMID 24884338]; MIB2 (BioGRID) [PMID 33961781]; NRIP1 (IntAct) [PMID 35914814]; OCLN (BioGRID) [PMID 33961781]; PPP2R1A (IntAct/BioGRID/HPRD) [PMID 17374643]; PRKCSH (BioGRID) [PMID 33961781]; RNF123 (BioGRID) [PMID 29676528]; UBQLN1 (IntAct/BioGRID/HPRD) [PMID 16189514, 25416956, 32296183]; UBQLN2 (IntAct/BioGRID) [PMID 32296183]; UBQLN4 (IntAct/BioGRID/HPRD) [PMID 16713569].